parathyroid gland development
Homo sapiens, Harmonizome dataset GO Biological Process Annotations 2015

The process whose specific outcome is the progression of the parathyroid gland over time, from its formation to the mature structure. The parathyroid gland is an organ specialised for secretion of parathyroid hormone. (Gene Ontology, GO_0060017)

Link: http://amigo.geneontology.org/amigo/term/GO:0060017
Set type: biological process

Genes (7):
CRKL GATA3 GCM2 HOXA3 PAX1 TBX1 TGFBR1
